# amelogenesis imperfecta type 1B

Organism: Xenopus tropicalis
Source: Alliance of Genome Resources disease annotations
Evidence codes: IEA electronic annotation

An amelogenesis imperfecta that has material basis in heterozygous mutation in the enamelin gene (ENAM) on chromosome 4q13.

Associated genes (1):
- enam (enamelin): implicated via orthology, IEA based on ENAM (Hsa), Enam (Mmu)

Identifier: DOID:0110052
Synonyms: AI1B; AIH2; amelogenesis imperfecta type IB; hereditary localized enamel hypoplasia; hypoplastic local amelogenesis imperfecta, autosomal dominant
Parent terms: is a autosomal dominant disease; is a amelogenesis imperfecta
